Organism: Xenopus tropicalis
Source: Gene Ontology annotations
Aspect: molecular function
Evidence codes: IBA biological aspect of ancestor

Genes annotated directly (1):
- hmga2 (high mobility group AT-hook 2): enables, IBA

GO term: minor groove of adenine-thymine-rich DNA binding
Binding to a DNA structure formed by the minor groove of adenine-thymine-rich DNA regions. Examples of proteins having this function are AT-rich interaction domain (ARID)-containing proteins.
Identifier: GO:0003680
Synonyms: AT binding; AT DNA binding; AT-rich DNA binding
Parent terms: is a DNA secondary structure binding
